mmu-miR-687
Mus musculus, Enrichr library TargetScan microRNA 2017

Set type: predicted targets of a microRNA
Resource: http://www.targetscan.org/

Genes (1642):
Med18, Adgrf2, Rtl4, Mipol1, Tex22, Kansl3, Ndc1, Slc12a1, Thsd7a, Pcsk9, Pcdhgb7, Ncs1, Map1b, Cd164, Map4k2, Tnni1, Sike1, Slc48a1, Sgpl1, Hook1, Artn, Pank3, Rrp7a, Mrap, B3galt6,
Nr2e3, Ndrg4, Lrrc58, Septin7, C10ORF105, Asb1, Otud3, Chl1, Gabra4, Fam120c, Kcns1, Zhx3, Ppargc1a, Mapk1, Zkscan7, Crkl, Amer3, Mapre2, Iqsec1, Fgfr1op2, Clasp2, Mapk7, Ptprt, Wnk3, Arl6ip5,
Cdpf1, Slc7a14, Ankrd34a, Phc3, Pdyn, Nr2c2, Eeig1, Nr1d2, Megf9, Prkci, Mthfr, DAZ2, Lmod3, Eva1a, Rarb, Mars2, Psmf1, Nsd2, Cfap69, Miga1, Oip5, SI, Chrna9, Usp14, Il33,
Zxda, Ppp3r2, Adam10, Iapp, Ctxn3, Runx1t1, Gli3, Adamts13, Zmat2, Atrnl1, C12ORF29, Myo1b, Trim34a, Stx7, Marchf4, Arhgap19, Adgrf5, Il22ra2, G2e3, Mfsd6, Ctps2, Kcns2, Pcgf5, Sarm1, Fbxo28,
Cyb5r1, Flt1, Ddah2, Pcdhac1, Hr, Lcorl, Nsg2, Pcdhga6, Cdc7, Fam135b, Fam20b, Pus1, Met, Cxcr1, Cd84, Unc45b, Cyp7b1, Klhl24, Clcn5, Serp1, Pcdha3, Mtcl3, Dyrk2, BAGE4, Cdca5,
Zdhhc17, Marchf9, Ascl2, Tmem169, Tmem232, Oprk1, Rrh, Ago1, Slc52a3, C11ORF87, Ido2, Cadm2, Unc80, Mef2c, Gnl1, Klf12, Ldah, Tmx1, Igfbp4, Amotl1, KIAA0754, Il36rn, Dennd6a, Cpt1a, Mafk,
Sla, Adat2, Rdh10, Ugt2a2, Adamts6, Smc2, Stxbp4, Pcdha4, Bmp2, P4ha1, Gpr155, Map3k8, Rnf38, Aff1, Gm50487, Nras, Ctnnd2, Dpt, Lrrtm3, Pagr1a, C3ORF58, Elovl6, Hmgn1, Myef2, P2ry13,
Unc5c, Spata13, Susd4, ITLN2, Nsmf, Cilk1, Hnrnpul2, Dio2, Bcl2l13, Orc4, Pak2, Insr, Selenoi, Rdx, Wbp11, Lifr, Acvr2a, Mtus1, Pgm2l1, Kcnk15, Cntn1, Sox11, Or6a2, Tmem167, Pcdhga12,
Gpatch8, Myd88, TRIM6-TRIM34, Tmem121b, Ppm1f, Laptm5, Abhd13, Cherp, Grin2a, Pten, Reep1, Enah, Camsap2, Rspo2, Rnf20, Bcdin3d, Kif3a, Ptpn12, Trp53inp1, Vps33b, Synj2bp, Ywhaz, Il1r1, KIAA1755, Fam168b,
Map3k10, Pcdha1, Dcx, Bpnt2, Nln, Cntn2, Atp7b, Tasor, Myo5a, Lamp2, Camkk1, Slit1, TIGD6, Kcnj5, Vangl1, Arl3, Adprh, Arhgap20, Pcdhgc4, Slc23a1, Map3k1, Fmnl3, Ttc3, Nfya, Map4,
Hook3, Rasl11b, Tob1, Stard7, Wnt5a, Smim12, Slc25a30, Smad5, Eif3a, Spata46, Natd1, Tanc2, Btbd10, Adgrf3, Zmym2, Cd86, Plag1, Camkk2, Tpm1, Erich5, Itga4, Opcml, Pik3c2a, Lyrm7, Klc4,
Tmprss11f, Spag9, Syap1, Btf3l4, Rbms2, Rrp15, Pabpc1l2b, Desi2, Gstm5, Rbsn, Slc10a4, Eif1ad, Fam53c, Mob1b, Sap30l, Qser1, Dicer1, Pcdhgb1, Rhot1, Mamdc2, Enpp4, Papolg, Plxna2, Rin2, Foxo1,
Gabrb3, Igfbp5, Fnbp1l, Phf8, Ppp1r9a, Tfec, Sv2b, Pknox1, Wdr70, Creld1, Zfp202, H2bc21, Ccdc50, Plp1, Stambp, Cln5, Celf3, Gne, Elavl3, Cd80, Arhgef38, Vwa5b2, Kif3b, Hormad2, Cyfip2,
Pcdha9, Lrrcc1, St8sia4, Hbs1l, Psd4, Pcdha7, Prdm2, Atxn1, Peli3, E2f7, C12ORF57, C14ORF28, Ufm1, Fut1, Erp44, Tmem201, Mpo, Mkln1, Macrod2, Minar1, Zfp365, Lzts1, Zfp451, Klf8, Plekhg1,
Zfp706, Shisal1, Eda, Maml3, Bcl9l, C19ORF44, Inka2, Yes1, Afap1, Atf7, Psen1, Nsmaf, Smc3, ZNF483, Slain2, Nrk, Ksr2, Sec14l3, Sort1, Prlhr, Pcdha5, Fam163b, Pdcd6ip, Ankrd33b, Tbc1d24,
Rab11b, Samhd1, Vldlr, Eogt, Usp15, Dph2, Lrrtm4, Phtf2, Mitf, Tph2, Acbd5, Atp11c, Xrn1, Ints2, Sycp2l, Lrrc40, Aspa, Avpr2, Pcsk1, Igf2, Grid1, Zfp697, Slc7a6, Plekho1, Fgf20,
Tmc7, Fan1, Septin8, Nfia, Ccl22, Ddc, Slc39a10, Olfml2a, Cdc50a, Nlgn3, Smc5, Rnf217, Eepd1, Pi15, Bend2, Rhobtb3, Aoc3, Kcnma1, Tbc1d9, Klf9, Slc25a44, Itm2b, Ern1, Cdh5, Ffar2,
Mmd, Gfap, Ptprk, Thy1, Hs3st4, Snx16, Slc26a4, Map3k14, Nphp1, Cyp2u1, Rap1gap2, Clic5, Nrsn2, Smim19, Ica1l, Vangl2, CLCA4, Ppp1r3f, Vcf1, Jmjd6, Kcnk3, Afap1l1, Bbip1, Abca3, Lrrc51,
Hus1, Macc1, Fth1, Nab1, Htt, Serpinb8, Ado, Zdhhc3, Ptprn2, Pcdhgb2, Arl4a, Sorcs3, Cavin2, Nsdhl, Slc6a20b, Igfbp3, Dpp10, Uchl5, Pax6, Sp1, Tenm1, Tdrd6, Hoxd8, Klhl21, Zfp329,
DAZ4, Mrpl35, Hadha, BAGE2, Tmem250, Erlin1, Spire1, Crbn, Adamts2, Asph, Acsl3, Igfals, Kat5, Mia3, Slc47a2, Xylt2, Kdm5a, Crppa, C3ORF18, C1galt1, Dennd2b, Metap1, Adarb1, Srprb, Lepr,
Col5a1, Usp13, Ppp1r16b, Arhgap28, Slc39a2, ARL17A, Fasn, Cpeb3, Rbm33, Chid1, Lsp1, Ogn, Cmc4, Maml2, Lin28b, Rnf14, Nkain2, Mia2, Kpna6, Pcdhga11, Otud6a, Pcdha12, Hat1, Zscan22, Masp1,
Epha5, Pigm, Dek, Dpy19l4, Gabbr2, Sestd1, Creg1, Smg1, Svop, Dsc2, Rbms3, Slc6a4, Hmga2, Ddx42, Akt3, Sptbn1, ZNF572, Arhgef37, Naa38, Atp6v0a1, Il6st, C14ORF180, C7ORF73, Disp3, Atp6v0c,
Rhobtb2, Atxn1l, Gnao1, Fut7, Fgf9, Tmem151b, Rab27b, Phldb1, Dclre1b, Steap3, Fxr1, Mysm1, Slc22a15, Hnrnpa2b1, Ifit2, Frem1, Vezf1, Ptk7, Scai, Matr3, Mettl8, Trim33, Parn, Irx2, Otx1,
Cd300e, Irgq, Tmem174, Nfib, Scrt1, C9orf72, Pgm5, St3gal5, Psca, Bace1, Xiap, Stk17b, C5ORF49, Khk, Rfwd3, Slitrk4, Slit3, Prr18, Pskh1, Mybpc3, Ppp1r12b, Ninj2, Map2k4, Slc5a12, Mfn2,
Dlat, Kdm7a, Podnl1, Dok6, Samd4, Pcmtd2, Msn, Unc5cl, Mapk9, Dnaaf19, Itpkc, Tbk1, Tsr2, Fuca2, Runx1, Sec62, Ensa, Otulin, PCDH11Y, Samd10, Cdk10, Ak4, Acap2, Rbm4b, Ect2,
Foxp1, Gucy1b1, Osbpl6, Mbd4, Rnf40, Gdf6, Enc1, Il6ra, Lsmem2, Tmtc4, Mrps14, Wdr33, Trpa1, Zbtb47, Cd82, Pabpc1l2a, Prelid2, Pcdhga7, Gnai3, Chic1, Nudt16, Fastkd2, Oga, Clec7a, Dnajc16,
Aqp4, Eefsec, INS-IGF2, Adgrg6, Adamts17, Slc16a1, Fzd5, Arfgef1, Hemk1, Entpd8, Racgap1, Ms4a4a, Cmtm7, Tspan3, Vav1, Rrp1, Idi1, Srek1ip1, Il23r, F2r, C2ORF88, Rab38, Zfp445, Vstm4, Nell2,
Dsg4, Phactr2, Pde7a, Tmem217, Srgn, Adam17, Aspn, Arrb1, Gprin3, Exosc2, POC1B-GALNT4, Sanbr, Sdc1, Clock, Gabpa, CYP2J2, Tspan17, Tulp4, Dmgdh, Dnase1l2, Sidt2, Nadk2, Eri2, Pno1, Add2,
Slc24a4, Bspry, Glul, Surf6, Lpin2, Hdac4, Pik3c2b, Pcdh11x, Kif24, Arhgap5, Cpd, Srpk2, Rnf138, Ptgfr, Rictor, Gid8, Afm, Entpd7, Dtd2, Fance, Zc3h12c, Gm2a, Larp4b, Muc21, Slc29a1,
Upb1, Rbm11, Fmo2, Emcn, Asf1a, Zdhhc22, Ltn1, Prkcb, Col6a5, Nsun4, Pcdhgc3, Edaradd, Sobp, Slc9a8, Epb41l5, Dnaaf4, Rassf6, Myt1, Foxc1, Plxna4, Ap1g1, Tbc1d22a, C3ORF70, Mgat4a, Kmt2a,
Hmgb1, Ubl3, Slc34a2, Timm10b, Usp53, Txndc16, Phf20l1, Tyrp1, Pcdha11, Iqch, Cic, Nkrf, Dmxl1, Terf2ip, Rnf114, Dgke, Nceh1, Fxyd3, F5, Rxra, Sec22a, Ube2k, Gprc5b, CYP21A2, Me1,
Kcnk16, Mllt6, Pkhd1, Klhl3, Snx27, Trdmt1, Ptdss1, Mad2l1, KIAA1147, Wdr72, Arhgef26, Lgals8, Scnn1g, Cxadr, Spz1, Arhgef10, Cables2, Trim36, Mapk8ip2, Tmx4, Dvl1, Daam2, Xpr1, Abi1, Nufip2,
Pde6g, Gna13, Gart, Wscd1, Dnaja4, Pcdhgb5, Pdik1l, Rfx7, Dusp3, Lrp12, Nrp1, Ppp1r26, Foxn3, Cwc25, Iqsec2, Hpgd, Timp3, Nebl, Zfand1, Sec16b, C3ORF62, Aasdhppt, Exosc5, Arrdc4, Rgs4,
Amacr, Gstm1, Rbbp7, Fam161b, Suds3, Sdhd, Pde10a, Pcdhga10, Elk4, Carf, Htr3a, Mpp2, Ctbs, Sfrp4, Cdhr1, Bag2, Pcdha10, Gng2, Sh3glb2, Scml4, Prmt3, Jade2, Tead1, Wnt16, Eif2s2,
Ahr, Wipf3, BAGE3, Trmt61a, Iqck, Usp30, Gypa, Ninj1, Scn8a, Tex261, Foxj2, Tmem182, Syt14, Lpgat1, Siglec1, Abcd1, Siral2, Steap2, Rrm2b, Impg2, Eml1, Tmcc1, Vps26b, Nnt, Xkr4,
Col19a1, Cd28, Grik3, Opalin, Bcl11b, Pwp2, Rbm25, Pax8, Dido1, Ppp1r12c, Wnt4, Cd274, Cdon, Tmem236, Plxna1, Ccn3, Polr3h, Setd7, Prkacb, Akap13, Hdlbp, Mog, Pmp22, Itih6, Dennd5b, 6430548M08Rik,
Dennd1b, Dld, Ddx31, Tab3, Ppp6c, Myo6, Nrl, Plpp6, Spag6, PCDHGB3, C18ORF54, Foxred1, Klf13, Slc12a3, ZNF398, Paqr8, Sec14l2, Amer2, Slc18a2, Ahrr, Rasgef1c, SPATA8, Cbx5, Pdgfd, Fam98a,
Igsf1, Tmem156, Hk2, Tmprss11a, Mdga1, Zbtb2, Tmed7, Lcor, Bahd1, Rbm12, Pcyox1, Dcp2, St8sia3, Ciao3, Arl5b, Pigk, Clu, Tram1l1, Aldh3a2, Slc30a8, Ccdc149, Aldh1a3, Abhd14b, Stk3, Prpf38a,
Mefv, Zfp523, Ston1, Rsbn1, Katnip, Pex10, Tcf19, Borcs7, Sin3a, Grm6, Mib1, Bnc2, Psapl1, Ark2c, Cmya5, Kcnk6, Qrfpr, Prkce, Mblac2, Ccrl2, Paqr9, Ro60, Rab10, Fgb, Rnf4,
Slco4c1, Pcdhga8, Gcsam, Syn2, Pcdhga1, Abhd3, Rgs9, Ppm1a, Sec22b, Exph5, Sh3bgrl2, St13, Htr7, TTC30A, Hoxb13, Usp28, Mreg, Paqr5, Kcnh2, Atad1, Fam199x, Ubxn10, Atp2b2, Htr1f, Slc17a9,
Ldlrad3, Lmtk2, Gpatch1, Bicd2, Pcdhac2, Fbxl19, Niban1, Rnf128, Zbed4, Nin, Fam107b, Krtap26-1, Abcc9, Set, Isy1, Crk, Cd276, Cyp51, Pwwp3b, Siah3, Creb5, DAZ1, Lmbrd2, Metap2, Bmp2k,
Tcea3, Wnt7a, Grxcr1, Phf14, Zc3h6, Ppm1h, Ubtf, Cog5, Gfm1, Mpzl1, Vta1, Plcl1, Mybphl, Lmo4, Wipf1, Kirrel2, Cdh10, Flvcr2, Brix1, Klhdc7a, Arnt, Plcb1, Ormdl1, Susd6, Cyp4v3,
Mlc1, Tm2d2, Grk3, Gpr12, Arl1, Lgsn, Lztr1, Col11a2, Clic6, Tmem60, Leprot, Ntrk2, Cebpg, Serinc1, Bsdc1, Arhgap35, Aff3, Capn5, Cdk7, Pan3, Rasgrf1, Stard5, Dcun1d2, Vps28, Lrrc7,
Actn1, Hyls1, Bcl11a, Npr3, Cdkn2d, Pdcd2, Pcyt2, Ptges3, Nr4a3, Gnaz, Neu1, Zfp14, Phip, Best3, Pde3b, Fgf1, Rbak, Cep76, Patl1, Med21, Pcdhgb6, Slc25a25, Nktr, Il1a, Cngb3,
Frmd4a, Dspp, Acp1, Rabgef1, Tram1, Pex5l, Flywch1, Foxr2, Aak1, Pdpk1, Pirt, Phlda1, Tbl1xr1, Six1, Scaf11, Terf1, Optn, A1cf, Atxn7l1, Fads2, Rgl1, Marf1, Stimate, Prr7, G6pc2,
Tmem132b, Kansl1, Grik2, Ntsr1, Tlk1, Zfyve28, Fbn2, Spmip8, Fbn1, Gpc6, Nxph3, Asb7, Snf8, Ptprb, Tanc1, KIAA0825, Lratd2, Efcab14, Anxa3, Fam217b, Tmem170b, Crim1, Csrnp3, Erc1, Rnf125,
Entrep2, Abhd15, Prdm16, Tmco1, Sh3d19, Ssr3, Tpd52, Vgll3, Nedd9, Csmd3, Vapb, Pcdhgc5, Esrp2, Rbpms2, Kcnn3, Kitl, Rprd2, Scarb2, ISY1-RAB43, Limk2, Prkca, Tmtc1, Mybl1, Sf3b3, Ypel2,
Nol4, Usp46, Csdc2, Bcar3, Sptssb, Pex26, Slc12a4, Acadsb, Rest, Zmiz2, Rps6kb1, CCDC140, Epg5, Tsc1, Peg10, Mxi1, Emilin2, Plxnb1, Wdr36, Prss23, Tm4sf1, Pcdhga5, Kncn, Msrb3, Zfp93,
Pole2, Ubox5, Rlim, Tmem130, Ncbp2, Cplx2, Trim58, C4ORF26, Itgbl1, Nfix, Tmem63c, Ca12, Sulf2, Ehhadh, Scn3b, Bms1, Gtpbp1, Kpna1, Rims1, Fam234b, Pcdha2, Ttc7, Map4k4, Lhfpl3, St3gal1,
Epha10, Zfp664, Gpr55, Ccser1, Lgi2, Snx20, Kctd16, Ripk4, Rora, Rassf5, Zdhhc13, Cab39, Trim44, Abhd4, Lpp, Tfap2a, Abl2, Samd12, PRR34, Slc35a2, Tcf21, Plekha8, Spcs2, Homer1, Gpc1,
Pcdhga9, Gcm2, Shc3, ZNF274, Rap2c, P2ry2, Zxdb, Tent5a, Actc1, Lrif1, Dctn4, Itln1, Rab11fip4, Dcun1d1, Pank1, Myo18a, Kalrn, Slc30a7, Atp1b4, Ube4b, Rab11a, Ttbk2, Rfesd, Zfp322a, Cdc5l,
Dars2, Chrne, Arhgap36, DDTL, Nckap5, Polr1f, Fbxl5, Nid1, Klhl4, OPRPN, Dcaf11, Ugt2a1, Ncoa4, Edem1, Ipo9, Ppargc1b, Zfp91, Cybb, Daw1, Adgrf1, Errfi1, Epha4, Lin9, Nrn1, Ddx21,
Elmod1, Eri1, Eif4g3, Brd3, Iyd, Fzd9, C1rl, Arhgap33, Shisa9, B3gat1, CXORF36, Irx6, Reps2, Per2, Mief1, P3h2, Arsb, Pik3r5, Ppm1e, Tbp, Faap20, Gigyf2, Amfr, Gfod2, Fzd1,
Angpt1, Synpo, Grip1, Ip6k1, Rimkla, Dram2, Nav1, Pcdha8, ZNF576, Zkscan8, Kmo, Tmem242, Gspt1, Xylt1, Cacna1e, Mapk10, Alg13, Spats2l, Sall3, Ino80d, Spns2, Fmod, Epn3, Or51d1, Ptcd3,
Agbl4, Aqp7, Derl1, Efs, Angptl2, C11ORF70, Slc25a28, Blmh, Bag1, C1ORF123, Zdhhc21, Atp8b4, Cemip, DAZ3, Snx21, Nckap5l, Rnf215, Itgb1bp2, Pcyt1b, Zfp467, Calml4, Ocln, Pdp2, Rbm20, Rhebl1,
Reep3, Med4, Casq2, Dpp8, Kcnk2, Slc24a2, Mllt11, Fut9, Mylip, Creb3l2, C15ORF56, Crlf3, Yme1l1, Hdac8, Snai2, Tapt1, Marveld1, Ccbe1, Btg1, Agfg1, Zxdc, Slc7a1, Myrf, Proser1, C1qtnf3,
Gpr132, Irf2bpl, Sos2, Lrba, Aldh6a1, Sox4, Kctd2, Vwa8, Bzw1, Sfxn4, Slc4a10, Ca14, Uhmk1, Psip1, Satb2, Spopl, Endod1, Ikzf2, Cript, Tspan2, Ralbp1, Itih5, C16ORF52, Itpr1, Ipo5,
Pcdhga4, Rnd2, Cdh6, Pcdha6, Vax1, Kbtbd2, Ldlrad4, Ca2, Map2, Nfat5, Corin, Stx17, Glyr1, Sstr2, Ttc9, Stk35, Spin4, Alg2, Higd1a, Zc3h11a, Bdh2, Tspyl5, Il10ra, CTAGE1, Utp15,
Rab43, Chrna3, Lrrk2, Sfrp5, Sspn, Mkx, Eif4b, Rab22a, Mbnl3, Man1b1, Samtor, Cltc, Rnf111, Apool, Zbtb1, Secisbp2l, Slc12a6, Pja2, Klf16, Mycbp2, Syt6, C21ORF62, Galnt4, Icosl, Taok1,
Rad18, BAGE5, Efna5, Agpat4, Slc2a10, Pcdhgb4, Zfp775, Tmem164, Tnfsf4, Sh3tc2, Slc45a2, Zfp629, Nexmif, Trmt1l, Gtpbp10, Gpr137, Pakap, Sim1, Slc30a9, KRTAP4-12, C1ORF210, Phactr4, Nipa1, Flrt2, Erbb4,
Bag4, B3gnt5, Lman2l, Pcdhga2, Hnf4g, Ptpn7, Ubn2, Six3, Kcnab1, Bcl2l11, Ubr1, Ophn1, Kcnq3, Slc1a3, Akap11, Dcun1d5, Spock1, TNFRSF10C, Mecr, Wnt10b, Crls1, Luzp1, Hira, Kras, Mtmr7,
Nckap1l, Cxcr5, Gnb1l, Rab39b, Nlrc5, Scamp1, Chrna4, Rasal2, Shroom4, Egfr, Dynlt5, Dnm3, Gopc, Zbtb39, Cmklr1, Cmtm4, Tlcd4, Was, Rassf1, Sprn, Mageb4, Kcnj10, Stum, Rps6ka3, St8sia5,
Abcg5, Dact1, Ankrd22, Top1, Gk, Cbr4, Sppl2c, Cdk6, Apol8, Xrra1, Pip5k1c, Exoc5, Plekhb1, Ppm1m, Fgfbp1, Peak1, Yipf6, Rasgef1a, Rapgef3, Uba1, Arfgap3, Abcd3, Cd207, Rcn3, Hivep2,
Prkd3, KIAA0408, Mafg, Fam114a2, Onecut2, Pou2f1, Ldha, Ildr2, Dcaf12l2, Ccsap, Wsb1, Saxo2, Rbm41, Nrbp2, Sik2, Tppp, Ptchd1, Riok3, Ube4a, Pomt2, Pou2af1, Dbndd2, Bik, Smc1a, Tmem168,
Ptger3, Snn, Slc35f3, Sh3pxd2b, Dclk1, Ap5m1, Senp1, Otub2, Rbpj, Nhlrc2, C1ORF116, Canx, Gm13377, Arid2, Mbd1, Ctnnd1, SERPINB3, Polr3b, Cflar, Manea, Pcdhga3, Zswim3, Naa15, Mecp2, L2hgdh,
Gpat3, Chad, Znrf1, Tmem106b, Slc2a4, Tmtc3, Ska3, DCAF16, KIAA0040, Arid4b, Trps1, Sstr1, St8sia1, Glra3, Gdap2, Gldn
